Set: Biliary tract cancer
Species: Homo sapiens
Database: Enrichr library Rare Diseases GeneRIF ARCHS4 Predictions
Set type: genes associated with a disease
Resource: https://www.ncbi.nlm.nih.gov/gene/about-generif

Genes (200):
MLEC, RRBP1, MYOF, GTF3C1, P4HB, IGF2R, RAB1B, CARM1, B4GALT5, UBP1, LRP10, SMARCD2, PTPA, TMBIM1, DIAPH1, MYO1C, SUPT6H, CCAR2, NHSL3, STRN4, ANO6, YKT6, GAK, EIF4G1, NFE2L1,
HNRNPL, CNOT1, CMTR1, LRP5, CLTC, RAD23B, MAPKAPK2, NIBAN2, ETF1, PRPF8, UBE3C, ITPR3, ACTN4, PICALM, RPS6KA4, TRIP12, HNRNPUL1, CAPNS1, BLTP2, INF2, CYFIP1, IL13RA1, LMNA, ATXN7L3, MINK1,
CTNNA1, VASP, SEPTIN9, PCNX3, TMEM127, SERINC2, MGAT1, UPF1, RPN1, TM9SF4, OGFR, ADAM15, ATXN2L, ADAM9, HUWE1, FLNB, CNOT12, TPM4, BAG6, LSR, PACSIN2, ISY1-RAB43, PDIA4, ERGIC1, IPO7,
KDM5C, INPPL1, HDLBP, TNIP1, ARHGEF11, IRAK1, CAPN2, PXN, TRAPPC10, MYO1E, GATAD2A, LAMP1, SLC7A1, SHC1, PTBP1, SBNO2, F11R, PRRC2A, SEC16A, CHMP4B, AP3D1, SNX33, SRC, SP1, ACTN1,
PKM, CAPN1, RAB35, ABL1, GNB2, GCN1, STK24, DNM2, RNF145, HIRA, HYOU1, TRIM25, PLXNB2, BCL9L, WDR1, ERF, SDC1, ELF4, MMP14, TAOK2, NOP9, CANT1, TMEM63B, ZDHHC5, NECTIN2,
GALNT2, SEC61A1, GANAB, SLC4A2, ANKRD52, CALR, ATP13A3, LMNB1, EIF3B, SCAF1, SURF4, ANAPC2, FAM120A, PDIA3, RAB5C, INCENP, SZRD1, DLST, SDF4, FLII, CLUH, KHSRP, ESYT2, TPD52L2, TGOLN2,
SLC16A3, CDC42BPB, TJP2, TRAF7, MOGS, NUCB1, NOTCH2, SLC39A7, TLN1, LMNB2, ABCC1, AKT1, VAV2, ACIN1, TM9SF3, VCP, MGAT4B, SMG5, ACTR2, DAG1, FLNA, CTNND1, ANXA11, SDC4, MYH9,
HDGF, KHNYN, GPR107, CENPB, CERS2, NACC1, CHPF2, INTS1, APH1A, TKT, UBE2Z, NOMO1, NDST1, LRRC59, PHRF1, TFE3, APLP2, TRIM28, PBX2, PRKCSH, PIP5K1A, PLCB3, PIEZO1, U2AF2, LASP1
